# UUAGUAG

Organism: Gallus gallus
Source: miEAA, miRBase Seed family mature

microRNAs (1):
- gga-miR-6692-5p
